epithelial basement membrane dystrophy
Danio rerio, Alliance of Genome Resources disease annotations

An epithelial and subepithelial dystrophy that is characterized by sheet-like areas of basement membrane originating from the basal epithelial cells of the corneal epithelium and extending superficially into the epithelium.

Identifier: DOID:0060447
Synonyms: anterior basement membrane corneal dystrophy; Cogan corneal dystrophy; corneal dystrophy, Cogan type; Corneal Dystrophy, Map-Dot-Fingerprint Type; EBMD; map-dot-fingerprint dystrophy of cornea
Parent terms: is a autosomal dominant disease; is a Cogan syndrome; is a epithelial and subepithelial dystrophy
Evidence codes: IEA electronic annotation

Associated genes (1):
- tgfbi (transforming growth factor, beta-induced): implicated via orthology, IEA based on TGFBI (Hsa)
